Organism: Homo sapiens
Source: Harmonizome dataset GeneSigDB Published Gene Signatures
Set type: PubMedID
Association: gene-PubMedID associations by PubMedID of publication reporting gene signature
Measurement: association by data aggregation

Genes (37):
AK4, ALDOA, ALDOC, BNIP3, C3, CAPG, CAVIN3, CSRP3, EGLN1, FAM162A, GALK1, GRHPR, GYS1, H3C2, HIGD1A, HK2, KDELR3, KRT17, KRT19, LDHA, LGALS3, NDRG1, NDUFV3, P4HA2, PDK1,
PFKL, PFKP, PGK1, PGM2, PIGQ, PLEC, RHOA, RNPEPL1, SLC6A2, SPRR1A, TPI1, USE1

Gene set: 15906272-Table1
Study: PMID:15906272
Link: http://genesigdb.org/genesigdb/signaturedetail.jsp?signatureId=15906272-Table1
